Organism: Mus musculus
Source: miEAA, KEGG mature

microRNAs (279):
mmu-miR-3470a, mmu-miR-290a-5p, mmu-miR-302a-3p, mmu-miR-5127, mmu-miR-20b-5p, mmu-miR-706, mmu-miR-292a-5p, mmu-miR-181c-5p, mmu-miR-664-3p, mmu-miR-1306-5p, mmu-miR-494-3p, mmu-miR-1981-5p, mmu-miR-98-5p, mmu-miR-24-3p, mmu-miR-30b-5p, mmu-miR-384-5p, mmu-miR-1942, mmu-miR-3089-5p, mmu-miR-466n-5p, mmu-miR-148b-3p, mmu-miR-764-5p, mmu-miR-7b-5p, mmu-miR-1896, mmu-miR-294-3p, mmu-miR-150-5p,
mmu-miR-130a-3p, mmu-miR-467f, mmu-miR-3073a-3p, mmu-miR-30a-5p, mmu-miR-219a-5p, mmu-miR-146a-3p, mmu-miR-216b-5p, mmu-miR-362-3p, mmu-miR-381-3p, mmu-miR-122-5p, mmu-miR-27a-3p, mmu-miR-1187, mmu-miR-34a-5p, mmu-miR-1943-5p, mmu-miR-216a-5p, mmu-miR-337-3p, mmu-miR-3078-5p, mmu-miR-433-3p, mmu-miR-1191a, mmu-miR-297c-5p, mmu-let-7b-5p, mmu-miR-3098-3p, mmu-miR-30e-5p, mmu-miR-431-5p, mmu-miR-669c-5p,
mmu-miR-1195, mmu-miR-5135, mmu-miR-3057-5p, mmu-miR-335-3p, mmu-miR-324-3p, mmu-miR-495-3p, mmu-miR-204-5p, mmu-miR-669a-5p, mmu-miR-30c-5p, mmu-miR-450b-5p, mmu-miR-302d-3p, mmu-miR-136-5p, mmu-miR-5113, mmu-miR-499-5p, mmu-miR-804, mmu-miR-30b-3p, mmu-miR-188-5p, mmu-miR-669e-5p, mmu-miR-466h-5p, mmu-miR-466d-3p, mmu-miR-291a-3p, mmu-miR-883a-5p, mmu-miR-448-3p, mmu-miR-1971, mmu-miR-149-5p,
mmu-miR-466j, mmu-miR-532-5p, mmu-miR-669k-3p, mmu-miR-5125, mmu-miR-3964, mmu-miR-743b-3p, mmu-miR-6902-3p, mmu-miR-669p-5p, mmu-miR-126a-3p, mmu-miR-297a-5p, mmu-miR-1a-3p, mmu-miR-3082-5p, mmu-miR-466o-5p, mmu-miR-187-3p, mmu-miR-369-3p, mmu-let-7g-5p, mmu-miR-7a-2-3p, mmu-miR-302b-3p, mmu-miR-669h-3p, mmu-miR-466n-3p, mmu-miR-758-3p, mmu-miR-130b-3p, mmu-miR-295-3p, mmu-miR-743b-5p, mmu-miR-346-5p,
mmu-miR-152-3p, mmu-miR-3471, mmu-miR-1b-5p, mmu-miR-8103, mmu-miR-3086-3p, mmu-miR-30d-5p, mmu-miR-1199-5p, mmu-miR-669j, mmu-miR-1192, mmu-miR-1964-5p, mmu-miR-466c-5p, mmu-miR-466m-5p, mmu-miR-466d-5p, mmu-miR-3473a, mmu-miR-503-5p, mmu-miR-509-5p, mmu-miR-3085-3p, mmu-miR-5098, mmu-miR-466b-5p, mmu-miR-466b-3p, mmu-miR-344e-3p, mmu-miR-148a-3p, mmu-miR-511-5p, mmu-miR-690, mmu-miR-466o-3p,
mmu-miR-654-3p, mmu-miR-669l-5p, mmu-miR-296-3p, mmu-miR-669o-5p, mmu-miR-340-5p, mmu-miR-703, mmu-miR-205-5p, mmu-miR-466a-3p, mmu-miR-301a-3p, mmu-miR-466a-5p, mmu-miR-1933-3p, mmu-miR-134-5p, mmu-miR-298-5p, mmu-miR-362-5p, mmu-miR-19b-3p, mmu-miR-879-3p, mmu-miR-181b-5p, mmu-miR-343, mmu-miR-466l-3p, mmu-miR-153-3p, mmu-miR-7008-3p, mmu-miR-683, mmu-miR-665-3p, mmu-miR-687, mmu-miR-743a-3p,
mmu-miR-3097-5p, mmu-miR-200b-3p, mmu-miR-686, mmu-miR-223-3p, mmu-miR-466e-5p, mmu-miR-466i-3p, mmu-miR-669b-5p, mmu-miR-669c-3p, mmu-miR-133a-3p, mmu-miR-301b-3p, mmu-miR-155-5p, mmu-miR-466p-5p, mmu-miR-146a-5p, mmu-miR-190a-5p, mmu-miR-146b-5p, mmu-miR-145a-5p, mmu-miR-669m-5p, mmu-miR-329-3p, mmu-miR-140-5p, mmu-miR-5101, mmu-miR-2136, mmu-miR-384-3p, mmu-miR-181d-5p, mmu-miR-27b-3p, mmu-miR-31-5p,
mmu-miR-876-5p, mmu-miR-9-5p, mmu-miR-3074-2-3p, mmu-miR-297b-3p, mmu-miR-3097-3p, mmu-miR-3088-3p, mmu-let-7d-5p, mmu-miR-694, mmu-miR-1264-3p, mmu-miR-669f-5p, mmu-miR-669i, mmu-miR-105, mmu-miR-692, mmu-miR-3087-3p, mmu-miR-17-3p, mmu-miR-712-5p, mmu-miR-374b-5p, mmu-miR-539-3p, mmu-miR-742-3p, mmu-miR-17-5p, mmu-miR-128-3p, mmu-miR-882, mmu-miR-106a-5p, mmu-miR-3090-3p, mmu-miR-511-3p,
mmu-miR-3102-3p, mmu-let-7e-5p, mmu-miR-203-3p, mmu-miR-124-3p, mmu-miR-7026-3p, mmu-miR-466q, mmu-miR-539-5p, mmu-miR-3065-5p, mmu-miR-466l-5p, mmu-miR-541-5p, mmu-miR-717, mmu-miR-467g, mmu-miR-466e-3p, mmu-miR-1897-5p, mmu-miR-677-5p, mmu-miR-185-5p, mmu-miR-1894-5p, mmu-miR-26a-5p, mmu-miR-16-5p, mmu-miR-1198-5p, mmu-miR-139-5p, mmu-miR-338-3p, mmu-miR-741-3p, mmu-miR-429-3p, mmu-miR-181a-5p,
mmu-miR-5119, mmu-let-7i-5p, mmu-miR-29a-3p, mmu-miR-19a-3p, mmu-miR-3064-5p, mmu-miR-691, mmu-miR-466i-5p, mmu-miR-466k, mmu-miR-142a-3p, mmu-miR-3062-5p, mmu-miR-466m-3p, mmu-miR-672-3p, mmu-miR-22-3p, mmu-miR-466f-3p, mmu-miR-3473c, mmu-miR-129-5p, mmu-miR-410-3p, mmu-miR-669f-3p, mmu-miR-1961, mmu-miR-3074-5p, mmu-miR-34b-5p, mmu-miR-344d-3p, mmu-let-7a-5p, mmu-miR-5104, mmu-miR-574-5p,
mmu-miR-466f, mmu-miR-425-5p, mmu-miR-669m-3p, mmu-miR-93-5p, mmu-miR-29b-3p, mmu-miR-137-3p, mmu-miR-218-5p, mmu-miR-3071-5p, mmu-miR-297b-5p, mmu-miR-7a-1-3p, mmu-let-7f-5p, mmu-miR-124-5p, mmu-miR-466p-3p, mmu-miR-669g, mmu-miR-200a-3p, mmu-miR-325-3p, mmu-miR-3967, mmu-miR-29b-1-5p, mmu-miR-3110-5p, mmu-miR-3470b, mmu-miR-200c-3p, mmu-miR-126a-5p, mmu-miR-20a-5p, mmu-miR-875-3p, mmu-miR-5121,
mmu-miR-15a-5p, mmu-let-7c-5p, mmu-miR-883b-5p, mmu-miR-466c-3p

microRNA set: Calcium signaling pathway
